Disease: glycogen storage disease IXa1
Species: Drosophila melanogaster
Database: Alliance of Genome Resources disease annotations
Description: A glycogen storage disease IX characterized by hepatomegaly, growth retardation, elevation of glutamate-pyruvate transaminase and glutamate-oxaloacetate transaminase, hypercholesterolemia, hypertriglyceridemia, and fasting hyperketosis, but symptoms gradually disappear with age, that has material basis in X-linked inheritance of mutation in the PHKA2 gene on chromosome Xp22.
Identifier: DOID:0111042
Synonyms: glycogenosis type 9A; glycogenosis type IXa; glycogen storage disease type 9A; glycogen storage disease type IXa; GSD9A; GSD type 9A
Parent terms: is a glycogen storage disease IX; is a X-linked recessive disease
Evidence codes: IEA electronic annotation

Associated genes (1):
- CG7766 (uncharacterized protein): implicated via orthology, IEA based on PHKA2 (Hsa), Phka2 (Rno)
